U2 snRNA binding
Candida dubliniensis CD36, Gene Ontology annotations

Binding to a U2 small nuclear RNA (U2 snRNA).

Identifier: GO:0030620
Parent terms: is a snRNA binding
Aspect: molecular function
Evidence codes: IEA electronic annotation

Genes annotated directly: enables, IEA (6):
- SNP3 (Sm-like protein)
- LSM6 (U4/U6-U5 snRNP complex subunit)
- CD36_52600 (U4/U6-U5 snRNP complex subunit)
- SMX4 (U4/U6-U5 snRNP complex subunit)
- CD36_72250 (U6 snRNA complex subunit)
- CD36_53180 (Sm-like protein)
